# HCK (HCK proto-oncogene, Src family tyrosine kinase)

Organism: Homo sapiens
Source: KEA3, PhosphoSitePlus 2021 library
Content: substrates from PhosphoSitePlus

Substrates (11):
TP73, BCR, ADAM15, ALOX5, ABL1, RAPGEF1, STAT5A, HCK, TBK1, STAT5B, ELMO1
